# LIN28A (lin-28 RNA binding posttranscriptional regulator A)

Organism: Homo sapiens
Source: ChEA3 tissue library, circulatory
Content: genes co-expressed with the factor in samples of this tissue

Co-expressed genes (300):
ALOX12P2, MFSD1P1, FOXL2NB, CCDC162P, CNGB1, MLANA, ZNF169, GVQW1, AC005752.10, ARK2N, BSPRY, RP11-123C21.2, SNTG2, KCNRG, NUCLEOLINP1, RD3, CCDC38, SIGLEC11, ABCC13, SPATA21, SAR1B, PBOV1, RP11-809N15.3, SLC22A11, BNIPL,
PRORY, LIX1, CYP4F3, ZNG1F, CALM2P2, SLC47A2, AC074141.3, LURAP1, PAX1, SIAH3, PMCHL2, ALPP, AMER2, KIAA1210, MAS1, RAET1E, GABRB2, CRX, OR13I1P, ADGRF1, C9orf153, PIPOX, PMCHL1, RP11-694O4.1, TMPRSS11B,
GARIN2, NLRP11, OPRD1, BAG4, CFAP97D1, PSMD10P2, NRG4, SLC30A8, FBXO24, PCDHGA8, GOLGA6L1, AC105339.1, ZNF716, TNFRSF17, CALN1, NCCRP1, CTD-2651B20.4, OR7E59P, SRPK3, FRG2B, GRIA4, YY1P1, RP11-64C12.3, C16orf89, RP11-777F6.3,
HMGN1P10, RP11-11M20.2, CTD-2501B8.1, NYAP2, VIM2P, CH17-60O17.11, IGHVII-44-2D, HSFY1, ANKRD30BP2, NPM1P26, RNF223, MRLN, C16orf54, CTCFL, ADAM5, RP11-146F11.2, PPP1R14D, RP3-399J4.4, MRO, RPL5P6, TTYH1, RP11-574M7.2, ACTL11P, PIGFP1, RP11-52B19.10,
LRRC37A, SLC7A10, MTND5P21, RP11-207F8.1, ARL11, VENTXP4, RPL7AP64, PPATP1, TPT1P2, RTP1, SLC15A1, CTD-2349B8.1, GOLGA6L7, RP11-290P14.2, SLC22A2, AGXT, GDI2P1, PLA2G2D, RNFT1P2, AC093698.1, CTD-2299E8.1, ATF4P4, DMC1, HMGN1P35, CTD-2372A4.1,
RP11-334A14.2, CPLX4, AC010886.2, RADIL, FAM221B, RSPH14, ANXA13, FNBP1P1, XPOTP1, RHBDL2, MYADML, GRIP1, PRAM1, DCX, DGKE, PATL2, KIF6, CYP2B6, GPLD1, FMO1, CYP1A2, RYR3, RP11-362F19.2, CLUHP3, GTF2IRD2P1,
YWHAEP5, KLHDC1, KCNJ11, DUSP28, PLEKHH1, SCN2B, RP3-499B10.3, SDK2, UGT2B11, ZNF345, ZNF391, FAM3B, PLA2G4B, SLC24A4, RP3-468K18.6, OR7E126P, HSPB1P1, RPL7P41, TMEM266, FNIP1, ANKRD18EP, RP11-113C12.2, AARD, RGR, ANKS4B,
ALOX15, IYD, DR1, BCORP1, RPL9P18, LAMC3, DMAC2L, ARHGAP32, CTD-2026D20.3, CHRNG, GIPR, RP11-177B4.1, FRRS1L, AC010287.1, TMC4, PEX5L, RP11-473P24.2, RPL12P1, ZNF273, RP11-111M22.2, KATNAL2, AC005281.1, PLEKHD1, CYP3A5, MRPS17P1,
VWA5B1, METTL8, KCNC2, FCRL2, NABP1, AP4S1, FZD3, RNF157, PRSS27, RP11-762H8.2, RSKR, ZNF208, RP11-329N22.2, DEPDC4, SLC4A5, RAET1K, WDR31, ATAD5, ZNF493, DPYSL5, SALL3, MROH7-TTC4, HNRNPCP1, FABP7, LRRIQ3,
ESR2, RP11-10O17.1, NLRP8, RUNDC3A, FAM227A, NIM1K, ANK3, ZKSCAN3, PLA2G4D, MAGEA10, SPATA1, AC110926.4, TMEM41B, CA6, NPFFR1, DPH6, MARVELD3, ZBP1, TOGARAM2, FUT9, FGF8, TSPAN10, OLAH, ANKRD22, CLEC3A,
TAS2R30, CFAP68, DNAH17, KCNA7, EFCAB10, CAMKMT, ZFAND4, CABP4, RP11-231P20.2, C5AR2, TTC21A, ZNF385C, LA16C-3G11.7, PRTG, TMEM33, MINAR2, C1orf167, CHST12, ZNF382, NANOG, MCF2L2, BMS1P8, TMC5, TCF23, ZNF487,
MDM4, SCUBE2, SEZ6, ZNF660, GPM6B, PRDM7, ABHD18, AC005086.2, ZC2HC1C, KRTAP9-6, VASH2, RP11-367E12.4, CFP, ACKR2, RPH3A, RC3H1, RP11-835E18.4, ZC3H11B, CA5A, FTLP10, LGALS14, ZSCAN4, RP11-484L7.1, GRIK1, ACP7
